Set: P2RX1
Species: Homo sapiens
Database: Harmonizome dataset Pathway Commons Protein-Protein Interactions
Description: purinergic receptor P2X, ligand gated ion channel, 1. The protein encoded by this gene belongs to the P2X family of G-protein-coupled receptors. These proteins can form homo-and heterotimers and function as ATP-gated ion channels and mediate rapid and selective permeability to cations. This protein is primarily localized to smooth muscle where binds ATP and mediates synaptic transmission between neurons and from neurons to smooth muscle and may being responsible for sympathetic vasoconstriction in small arteries, arterioles and vas deferens. Mouse studies suggest that this receptor is essential for normal male reproductive function. This protein may also be involved in promoting apoptosis. [provided by RefSeq, Jun 2013] (NCBI Entrez Gene Database, 5023)
Link: http://www.ncbi.nlm.nih.gov/gene/5023
Set type: interacting protein
Association: protein-protein associations from low-throughput or high-throughput protein-protein interaction data
Measurement: association by data aggregation

Genes (99):
PPFIA3, ACTN2, RAB3A, VIM, P2RX2, LMOD1, PPFIA1, MYL6B, ACTN3, MYBPC2, TLN1, PRKCB, CPLX1, CAMK2B, PPP3CB, CNGB1, CALD1, SYT5, TNNT2, ITGA1, TTN, GRIN2B, PPP3CA, TPM4, ACTA2,
NEFL, TCAP, DES, NFATC1, TNNI3, RASGRF2, TNNI2, ACTG2, NFATC2, ITGB5, UNC13B, RASGRF1, CAMK2D, MYH3, PYGB, SNAP25, MYL6, STX1A, TNNC2, NEB, CAMK2G, PPP3R1, CALM1, MYBPC1, CNGA1,
PYGL, GRIN2A, AKAP9, TNNI1, RASGRP2, SORBS3, PRKCZ, TPM1, MYL1, TMOD1, MYH6, MYH11, VAMP2, TPM2, MYL2, SYT1, MYBPC3, DLG4, GRIN1, PRKCA, TPM3, MYL4, SORBS1, PRKCD, CAMK2A,
NFATC3, PYGM, RASGRP4, DMD, RHO, PPFIA4, GRIN2D, SLC17A7, RASGRP1, TNNT1, VCL, PPFIA2, RIMS1, MYH8, TSPOAP1, MYL9, GRIN2C, PXN, MYL12B, TNNT3, STXBP1, MYL3, TNNC1, PLA2G4A
